TG(18:0/20:3n6/20:4(5Z,8Z,11Z,14Z))
Homo sapiens, Harmonizome dataset HMDB Metabolites of Enzymes

Link: http://www.hmdb.ca/metabolites/HMDB45170
Set type: metabolite
Association: protein-metabolite associations by manual literature curation
Measurement: association by literature curation

Genes (34):
- APOA1 (apolipoprotein A1)
- APOA4 (apolipoprotein A4)
- APOA5 (apolipoprotein A5)
- APOB (apolipoprotein B)
- APOC3 (apolipoprotein C3)
- APOE (apolipoprotein E)
- CD36 (CD36 molecule (CD36 blood group))
- CEL (carboxyl ester lipase)
- CES1 (carboxylesterase 1)
- CETP (cholesteryl ester transfer protein)
- CPT1A (carnitine palmitoyltransferase 1A)
- CPT1B (carnitine palmitoyltransferase 1B)
- CPT2 (carnitine palmitoyltransferase 2)
- DGAT1 (diacylglycerol O-acyltransferase 1)
- DGAT2 (diacylglycerol O-acyltransferase 2)
- LIPA (lipase A, lysosomal acid type)
- LIPC (lipase C, hepatic type)
- LIPE (lipase E, hormone sensitive type)
- LIPF (lipase F, gastric type)
- LIPG (lipase G, endothelial type)
- LPL (lipoprotein lipase)
- MGLL (monoglyceride lipase)
- MOGAT1 (monoacylglycerol O-acyltransferase 1)
- MOGAT2 (monoacylglycerol O-acyltransferase 2)
- MOGAT3 (monoacylglycerol O-acyltransferase 3)
- MTTP (microsomal triglyceride transfer protein)
- P4HB (prolyl 4-hydroxylase subunit beta)
- PLB1 (phospholipase B1)
- PNLIP (pancreatic lipase)
- PNLIPRP1 (pancreatic lipase related protein 1)
- PNLIPRP2 (pancreatic lipase related protein 2 (gene/pseudogene))
- PNPLA3 (patatin like domain 3, 1-acylglycerol-3-phosphate O-acyltransferase)
- PNPLA4 (patatin like domain 4, phospholipase and triacylglycerol lipase)
- SLC27A1 (solute carrier family 27 member 1)
